Organism: Homo sapiens
Source: Enrichr library Rare Diseases AutoRIF ARCHS4 Predictions
Set type: genes associated with a disease
Resource: https://amp.pharm.mssm.edu/geneshot/

Genes (200):
PROC, CCR5, PHRF1, PFKFB3, ITIH4, NFKBIE, SEPHS2, TOPBP1, PI4K2B, PRRC2A, MCM5, SUPT6H, FURIN, APOA5, DDX54, POM121, NUCB1, C8A, SART1, FBRS, HNRNPU, SRRT, AP1B1, SBNO2, ABCD1,
GAK, AMPD3, SPHK1, MYO9B, ATF5, C8B, ADAR, GCN1, MGAT1, FUS, SIGLEC1, LMNB1, NINJ1, TRAF1, APOH, U2AF2, LMNB2, RAVER1, NOP14, BCL3, GRINA, ALB, ASGR2, NUP210, PRPF8,
MOGS, NFKB2, KLF16, APH1A, MAN2B1, ZC3H12A, FCGRT, IRF5, ADORA2A, CARM1, TRIM28, CFB, AMBP, KIFC1, CTSZ, DHX38, CLASRP, ORM2, SMG5, ST6GAL1, DNM2, CMTR1, LGALS9, PPP6R1, ITIH3,
PPAN, LAMP1, PSMD3, GRN, USP19, SERPINF2, TRAPPC10, MAZ, CHMP4B, PRPF19, F2, FGL1, OGFR, DOT1L, CREG1, PCK2, RAPGEF1, PIM3, MCM2, PLG, ILF3, E2F1, SZRD1, ARHGEF2, EPOP,
KHNYN, HNRNPUL1, ALYREF, NUP153, PTPN1, USP12, KDM5C, XAB2, TCF3, TJP2, ELL, GRAMD1A, APOC4-APOC2, PTBP1, NRROS, TICAM1, ITIH1, SETD1A, CH507-9B2.1, SEPTIN9, TRIM25, DCAF15, TSPAN33, CHERP, ATXN2L,
RCC2, HNRNPF, REXO1, RELB, LILRB4, PBX2, HTT, RAB35, MYO1G, SMARCD2, EIF3B, GATAD2A, CNOT1, NFKB1, RPS6KA1, DHX58, PES1, UNC93B1, C4A, LAP3, ACIN1, CCAR2, CLUH, SH3BP1, POLD1,
UPF1, MTA2, WDR81, ELF4, NCAPD2, MAPKAPK2, TRRAP, ALDH4A1, HIRA, DHX37, SLC15A3, NOP9, SENP3, MYBBP1A, CSK, APOC1, KHSRP, CCDC71, EIF4G1, PPIF, CPB2, ABCC1, TNFSF9, RNF19B, EHD1,
MBL2, GLUD1, ZNF710, SF1, INCENP, SLAMF7, HCFC1, ANAPC2, MAT1A, MCM4, CD274, TNIP1, ISY1-RAB43, CD40, RPTOR, FLVCR2, CERS2, HNRNPL, SOCS1, UBTF, SLC43A3, ICAM1, PIK3AP1, ZDHHC5, CNOT3

Set: Double uterus-hemivagina-renal agenesis
